Meniere's disease
Mus musculus, Alliance of Genome Resources disease annotations

A vestibular disease characterized by vertigo, low-pitched tinnitus and hearing loss.

Identifier: DOID:9849
Synonyms: auditory vertigo; auditory vertigos; Aural Vertigo; Meniere's Syndrome; Meniere disease; Menieres Disease
Parent terms: is a endolymphatic hydrops
Evidence codes: IEA electronic annotation

Associated genes (22):
- H2-T23 (histocompatibility 2, T region locus 23): implicated via orthology, IEA based on HLA-B (Hsa)
- Mthfr (methylenetetrahydrofolate reductase): implicated via orthology, IEA based on MTHFR (Hsa)
- H2-M10.2 (histocompatibility 2, M region locus 10.2): implicated via orthology, IEA based on HLA-B (Hsa)
- H2-Q7 (histocompatibility 2, Q region locus 7): implicated via orthology, IEA based on HLA-B (Hsa)
- H2-Q8 (histocompatibility 2, Q region locus 8): implicated via orthology, IEA based on HLA-B (Hsa)
- Hspa1a (heat shock protein family A (Hsp70) member 1A): implicated via orthology, IEA based on HSPA1A (Hsa)
- H2-M10.1 (histocompatibility 2, M region locus 10.1): implicated via orthology, IEA based on HLA-B (Hsa)
- H2-D1 (histocompatibility 2, D region locus 1): implicated via orthology, IEA based on HLA-B (Hsa)
- Ptpn22 (protein tyrosine phosphatase, non-receptor type 22 (lymphoid)): implicated via orthology, IEA based on PTPN22 (Hsa)
- H2-Eb1 (histocompatibility 2, class II antigen E beta): implicated via orthology, IEA based on HLA-DRB1 (Hsa)
- H2-Q10 (histocompatibility 2, Q region locus 10): implicated via orthology, IEA based on HLA-B (Hsa)
- H2-Q1 (histocompatibility 2, Q region locus 1): implicated via orthology, IEA based on HLA-B (Hsa)
- H2-Q2 (histocompatibility 2, Q region locus 2): implicated via orthology, IEA based on HLA-B (Hsa)
- H2-M2 (histocompatibility 2, M region locus 2): implicated via orthology, IEA based on HLA-B (Hsa)
- H2-K1 (histocompatibility 2, K1, K region): implicated via orthology, IEA based on HLA-B (Hsa)
- H2-M10.4 (histocompatibility 2, M region locus 10.4): implicated via orthology, IEA based on HLA-B (Hsa)
- H2-Eb2 (histocompatibility 2, class II antigen E beta2): implicated via orthology, IEA based on HLA-DRB1 (Hsa)
- H2-L (histocompatibility 2, D region locus L): implicated via orthology, IEA based on HLA-B (Hsa)
- H2-Q6 (histocompatibility 2, Q region locus 6): implicated via orthology, IEA based on HLA-B (Hsa)
- H2-Q4 (histocompatibility 2, Q region locus 4): implicated via orthology, IEA based on HLA-B (Hsa)
- Aqp4 (aquaporin 4): implicated via orthology, IEA based on AQP4 (Hsa) | marker via orthology, IEA based on AQP4 (Hsa)
- H2-M3 (histocompatibility 2, M region locus 3): implicated via orthology, IEA based on HLA-B (Hsa)
